# kinesin complex

Organism: Homo sapiens
Source: Harmonizome dataset GO Cellular Component Annotations 2015
Set type: cellular component

Any complex that includes a dimer of molecules from the kinesin superfamily, a group of related proteins that contain an extended region of predicted alpha-helical coiled coil in the main chain that likely produces dimerization. The native complexes of several kinesin family members have also been shown to contain additional peptides, often designated light chains as all of the noncatalytic subunits that are currently known are smaller than the chain that contains the motor unit. Kinesin complexes generally possess a force-generating enzymatic activity, or motor, which converts the free energy of the gamma phosphate bond of ATP into mechanical work. (Gene Ontology, GO_0005871)

Genes (52):
CENPE KIF11 KIF12 KIF13A KIF13B KIF14 KIF15 KIF16B KIF17 KIF18A KIF18B KIF19 KIF1A KIF1B KIF1C KIF20A KIF21A KIF21B KIF22 KIF23 KIF24 KIF25 KIF26A KIF26B KIF27
KIF2A KIF2B KIF2C KIF3A KIF3B KIF3C KIF4A KIF4B KIF5A KIF5B KIF5C KIF6 KIF7 KIF9 KIFAP3 KIFC1 KIFC2 KIFC3 KLC1 KLC2 KLC3 KLC4 NDE1 NDEL1 PAFAH1B1
STARD9 YWHAE

Link: http://amigo.geneontology.org/amigo/term/GO:0005871
